Organism: Homo sapiens
Source: TransmiR v3, ChIP-seq

Level 1: binding at a predicted promoter (214):
hsa-mir-10400, hsa-mir-4267, hsa-mir-5692c-2, hsa-mir-6089-1, hsa-mir-335, hsa-mir-3664, hsa-mir-4712, hsa-mir-3180-3, hsa-mir-4464, hsa-mir-5087, hsa-mir-3085, hsa-mir-6529, hsa-mir-6511a-2, hsa-mir-938, hsa-mir-3132, hsa-mir-12115, hsa-mir-3919, hsa-mir-7155, hsa-mir-4710, hsa-mir-10399, hsa-mir-606, hsa-mir-1271, hsa-mir-4516, hsa-mir-4638, hsa-mir-1302-10,
hsa-mir-146b, hsa-mir-6077, hsa-mir-10522, hsa-mir-3678, hsa-mir-3927, hsa-mir-4734, hsa-mir-196a-2, hsa-mir-4794, hsa-mir-6080, hsa-mir-12128, hsa-mir-3661, hsa-mir-548v, hsa-mir-4678, hsa-mir-1184-2, hsa-mir-596, hsa-mir-6859-2, hsa-mir-3202-1, hsa-mir-12132, hsa-mir-4466, hsa-mir-1247, hsa-mir-1470, hsa-mir-449a, hsa-mir-9-3, hsa-mir-12122, hsa-mir-4713,
hsa-mir-4665, hsa-mir-1250, hsa-mir-6730, hsa-mir-5703, hsa-mir-1184-3, hsa-mir-4783, hsa-mir-572, hsa-mir-5701-2, hsa-mir-1225, hsa-mir-4726, hsa-mir-4508, hsa-mir-1303, hsa-mir-12135, hsa-mir-12136, hsa-mir-212, hsa-mir-7845, hsa-mir-4444-2, hsa-mir-1302-3, hsa-mir-181d, hsa-mir-12130, hsa-mir-4660, hsa-mir-3143, hsa-mir-1538, hsa-mir-1234, hsa-mir-1843,
hsa-mir-568, hsa-mir-935, hsa-mir-1205, hsa-mir-1282, hsa-mir-5580, hsa-mir-449c, hsa-mir-4737, hsa-mir-5191, hsa-mir-7-2, hsa-mir-3908, hsa-mir-3622a, hsa-mir-8076, hsa-mir-6794, hsa-mir-3124, hsa-mir-1302-2, hsa-mir-6788, hsa-mir-3913-1, hsa-mir-9903, hsa-mir-26a-1, hsa-mir-9898, hsa-mir-12129, hsa-mir-6757, hsa-mir-6883, hsa-mir-3180-4, hsa-mir-1206,
hsa-mir-4442, hsa-mir-6083, hsa-mir-4731, hsa-mir-4505, hsa-mir-4497, hsa-mir-548ak, hsa-mir-10525, hsa-mir-129-2, hsa-mir-3178, hsa-mir-4674, hsa-mir-8078, hsa-mir-3650, hsa-mir-670, hsa-mir-4683, hsa-mir-4492, hsa-mir-657, hsa-mir-7112, hsa-mir-548f-5, hsa-mir-4503, hsa-mir-4757, hsa-mir-3649, hsa-mir-3714, hsa-mir-12114, hsa-mir-1302-9, hsa-mir-9718,
hsa-mir-3126, hsa-mir-4530, hsa-mir-6131, hsa-mir-4520-2, hsa-mir-10394, hsa-mir-3180-2, hsa-mir-219a-1, hsa-mir-1184-1, hsa-mir-12121, hsa-mir-651, hsa-mir-4796, hsa-mir-4697, hsa-mir-642b, hsa-mir-8059, hsa-mir-6765, hsa-mir-5684, hsa-mir-6872, hsa-mir-5693, hsa-mir-3159, hsa-mir-342, hsa-mir-4767, hsa-mir-3195, hsa-mir-4322, hsa-mir-3185, hsa-mir-3180-5,
hsa-mir-203b, hsa-mir-3619, hsa-mir-10523, hsa-mir-8057, hsa-mir-3199-1, hsa-mir-3190, hsa-mir-10396a, hsa-mir-6073, hsa-mir-34a, hsa-mir-5188, hsa-mir-126, hsa-mir-5584, hsa-mir-4754, hsa-mir-12119, hsa-mir-10398, hsa-mir-4692, hsa-mir-190a, hsa-mir-604, hsa-mir-10392, hsa-mir-320b-1, hsa-mir-10393, hsa-mir-4716, hsa-mir-132, hsa-mir-181c, hsa-mir-3915,
hsa-mir-5696, hsa-mir-4486, hsa-mir-3928, hsa-mir-3180-1, hsa-mir-6770-2, hsa-mir-4746, hsa-mir-9-1, hsa-mir-10395, hsa-mir-9851, hsa-mir-4304, hsa-mir-3188, hsa-mir-5002, hsa-mir-6782, hsa-mir-197, hsa-mir-12133, hsa-mir-3913-2, hsa-mir-4514, hsa-mir-4277, hsa-mir-12127, hsa-mir-3648-2, hsa-mir-1207, hsa-mir-6129, hsa-mir-1976, hsa-mir-6090, hsa-mir-1179,
hsa-mir-563, hsa-mir-12120, hsa-mir-378h, hsa-mir-1285-2, hsa-mir-5004, hsa-mir-10397, hsa-mir-6880, hsa-mir-338, hsa-mir-9986, hsa-mir-718, hsa-mir-548f-3, hsa-mir-9899, hsa-mir-639, hsa-mir-449b

Level 2: binding at a promoter supported by high-throughput data (910):
hsa-let-7a-1, hsa-let-7a-3, hsa-let-7b, hsa-let-7d, hsa-let-7f-1, hsa-let-7f-2, hsa-let-7g, hsa-let-7i, hsa-mir-101-1, hsa-mir-101-2, hsa-mir-103a-1, hsa-mir-103a-2, hsa-mir-106b, hsa-mir-107, hsa-mir-10a, hsa-mir-10b, hsa-mir-1178, hsa-mir-1180, hsa-mir-1181, hsa-mir-1182, hsa-mir-1183, hsa-mir-1185-1, hsa-mir-1185-2, hsa-mir-1193, hsa-mir-1197,
hsa-mir-1199, hsa-mir-1204, hsa-mir-1224, hsa-mir-1226, hsa-mir-1227, hsa-mir-1228, hsa-mir-1229, hsa-mir-1231, hsa-mir-1233-1, hsa-mir-1233-2, hsa-mir-1236, hsa-mir-1237, hsa-mir-1238, hsa-mir-1243, hsa-mir-1244-1, hsa-mir-1248, hsa-mir-1249, hsa-mir-1254-1, hsa-mir-1255a, hsa-mir-1255b-2, hsa-mir-1256, hsa-mir-1262, hsa-mir-1266, hsa-mir-1268b, hsa-mir-127,
hsa-mir-1273c, hsa-mir-1273d, hsa-mir-1273f, hsa-mir-1273g, hsa-mir-1276, hsa-mir-1277, hsa-mir-1278, hsa-mir-128-1, hsa-mir-1281, hsa-mir-1284, hsa-mir-1285-1, hsa-mir-1286, hsa-mir-1287, hsa-mir-1288, hsa-mir-1289-1, hsa-mir-1290, hsa-mir-1291, hsa-mir-1292, hsa-mir-1293, hsa-mir-1294, hsa-mir-1296, hsa-mir-1301, hsa-mir-1302-11, hsa-mir-1302-4, hsa-mir-1304,
hsa-mir-1305, hsa-mir-1306, hsa-mir-1307, hsa-mir-130a, hsa-mir-130b, hsa-mir-1322, hsa-mir-134, hsa-mir-1343, hsa-mir-135b, hsa-mir-136, hsa-mir-140, hsa-mir-141, hsa-mir-1469, hsa-mir-148a, hsa-mir-148b, hsa-mir-149, hsa-mir-151a, hsa-mir-152, hsa-mir-1537, hsa-mir-1539, hsa-mir-154, hsa-mir-15a, hsa-mir-15b, hsa-mir-16-1, hsa-mir-16-2,
hsa-mir-17, hsa-mir-181a-1, hsa-mir-181a-2, hsa-mir-181b-1, hsa-mir-181b-2, hsa-mir-182, hsa-mir-1825, hsa-mir-183, hsa-mir-185, hsa-mir-186, hsa-mir-188, hsa-mir-18a, hsa-mir-1908, hsa-mir-1909, hsa-mir-191, hsa-mir-1910, hsa-mir-1913, hsa-mir-1914, hsa-mir-1915, hsa-mir-193a, hsa-mir-196a-1, hsa-mir-196b, hsa-mir-198, hsa-mir-199a-2, hsa-mir-19a,
hsa-mir-19b-1, hsa-mir-200a, hsa-mir-200b, hsa-mir-200c, hsa-mir-203a, hsa-mir-20a, hsa-mir-21, hsa-mir-210, hsa-mir-2110, hsa-mir-2116, hsa-mir-214, hsa-mir-218-1, hsa-mir-22, hsa-mir-221, hsa-mir-222, hsa-mir-224, hsa-mir-2276, hsa-mir-2277, hsa-mir-2278, hsa-mir-2355, hsa-mir-23a, hsa-mir-23b, hsa-mir-24-1, hsa-mir-24-2, hsa-mir-2467,
hsa-mir-25, hsa-mir-26a-2, hsa-mir-26b, hsa-mir-27a, hsa-mir-27b, hsa-mir-28, hsa-mir-2861, hsa-mir-2909, hsa-mir-296, hsa-mir-298, hsa-mir-299, hsa-mir-29b-2, hsa-mir-29c, hsa-mir-300, hsa-mir-301a, hsa-mir-301b, hsa-mir-3064, hsa-mir-30a, hsa-mir-30b, hsa-mir-30c-1, hsa-mir-30c-2, hsa-mir-30d, hsa-mir-30e, hsa-mir-31, hsa-mir-3115,
hsa-mir-3116-1, hsa-mir-3120, hsa-mir-3121, hsa-mir-3122, hsa-mir-3125, hsa-mir-3127, hsa-mir-3128, hsa-mir-3130-2, hsa-mir-3133, hsa-mir-3134, hsa-mir-3135a, hsa-mir-3136, hsa-mir-3137, hsa-mir-3138, hsa-mir-3139, hsa-mir-3140, hsa-mir-3144, hsa-mir-3146, hsa-mir-3150a, hsa-mir-3153, hsa-mir-3155a, hsa-mir-3157, hsa-mir-3158-1, hsa-mir-3160-1, hsa-mir-3161,
hsa-mir-3162, hsa-mir-3163, hsa-mir-3164, hsa-mir-3165, hsa-mir-3170, hsa-mir-3171, hsa-mir-3173, hsa-mir-3174, hsa-mir-3175, hsa-mir-3176, hsa-mir-3177, hsa-mir-3179-1, hsa-mir-3179-4, hsa-mir-3181, hsa-mir-3182, hsa-mir-3183, hsa-mir-3184, hsa-mir-3189, hsa-mir-3192, hsa-mir-3193, hsa-mir-3197, hsa-mir-3198-1, hsa-mir-3198-2, hsa-mir-3199-2, hsa-mir-32,
hsa-mir-3200, hsa-mir-320a, hsa-mir-320b-2, hsa-mir-320e, hsa-mir-323a, hsa-mir-323b, hsa-mir-324, hsa-mir-326, hsa-mir-329-1, hsa-mir-329-2, hsa-mir-330, hsa-mir-337, hsa-mir-339, hsa-mir-33a, hsa-mir-33b, hsa-mir-340, hsa-mir-345, hsa-mir-346, hsa-mir-3605, hsa-mir-3607, hsa-mir-3609, hsa-mir-361, hsa-mir-3610, hsa-mir-3611, hsa-mir-3613,
hsa-mir-3614, hsa-mir-3615, hsa-mir-3618, hsa-mir-362, hsa-mir-3620, hsa-mir-3621, hsa-mir-3646, hsa-mir-3651, hsa-mir-3652, hsa-mir-3653, hsa-mir-3654, hsa-mir-3655, hsa-mir-3656, hsa-mir-3657, hsa-mir-3658, hsa-mir-365b, hsa-mir-3662, hsa-mir-3671, hsa-mir-3677, hsa-mir-3679, hsa-mir-3680-1, hsa-mir-3680-2, hsa-mir-3684, hsa-mir-3688-2, hsa-mir-369,
hsa-mir-3691, hsa-mir-3692, hsa-mir-370, hsa-mir-374a, hsa-mir-374b, hsa-mir-375, hsa-mir-376a-1, hsa-mir-376a-2, hsa-mir-376b, hsa-mir-376c, hsa-mir-377, hsa-mir-378a, hsa-mir-378d-2, hsa-mir-378g, hsa-mir-378j, hsa-mir-379, hsa-mir-380, hsa-mir-381, hsa-mir-382, hsa-mir-3909, hsa-mir-3912, hsa-mir-3916, hsa-mir-3917, hsa-mir-3926-1, hsa-mir-3936,
hsa-mir-3939, hsa-mir-3940, hsa-mir-3941, hsa-mir-3942, hsa-mir-3944, hsa-mir-3960, hsa-mir-3973, hsa-mir-3975, hsa-mir-3978, hsa-mir-409, hsa-mir-410, hsa-mir-411, hsa-mir-412, hsa-mir-421, hsa-mir-423, hsa-mir-424, hsa-mir-425, hsa-mir-4257, hsa-mir-4258, hsa-mir-4259, hsa-mir-4260, hsa-mir-4263, hsa-mir-4285, hsa-mir-429, hsa-mir-4292,
hsa-mir-4295, hsa-mir-4296, hsa-mir-4297, hsa-mir-4306, hsa-mir-4308, hsa-mir-431, hsa-mir-4312, hsa-mir-4315-1, hsa-mir-4315-2, hsa-mir-4317, hsa-mir-432, hsa-mir-4320, hsa-mir-4326, hsa-mir-4329, hsa-mir-433, hsa-mir-4422, hsa-mir-4423, hsa-mir-4424, hsa-mir-4427, hsa-mir-4434, hsa-mir-4435-1, hsa-mir-4435-2, hsa-mir-4436b-1, hsa-mir-4438, hsa-mir-4439,
hsa-mir-4440, hsa-mir-4441, hsa-mir-4444-1, hsa-mir-4448, hsa-mir-4449, hsa-mir-4451, hsa-mir-4452, hsa-mir-4453, hsa-mir-4457, hsa-mir-4458, hsa-mir-4459, hsa-mir-4467, hsa-mir-4469, hsa-mir-4470, hsa-mir-4473, hsa-mir-4474, hsa-mir-4479, hsa-mir-4480, hsa-mir-4482, hsa-mir-4485, hsa-mir-4489, hsa-mir-4498, hsa-mir-4499, hsa-mir-4504, hsa-mir-4506,
hsa-mir-450a-1, hsa-mir-450a-2, hsa-mir-450b, hsa-mir-4511, hsa-mir-4512, hsa-mir-4515, hsa-mir-4517, hsa-mir-4519, hsa-mir-452, hsa-mir-4520-1, hsa-mir-4522, hsa-mir-4523, hsa-mir-4525, hsa-mir-4534, hsa-mir-454, hsa-mir-4633, hsa-mir-4634, hsa-mir-4635, hsa-mir-4636, hsa-mir-4637, hsa-mir-4639, hsa-mir-4640, hsa-mir-4641, hsa-mir-4642, hsa-mir-4644,
hsa-mir-4646, hsa-mir-4647, hsa-mir-4648, hsa-mir-4651, hsa-mir-4653, hsa-mir-4654, hsa-mir-4655, hsa-mir-4657, hsa-mir-4658, hsa-mir-4659a, hsa-mir-4663, hsa-mir-4664, hsa-mir-4666a, hsa-mir-4667, hsa-mir-4668, hsa-mir-4669, hsa-mir-4672, hsa-mir-4673, hsa-mir-4676, hsa-mir-4677, hsa-mir-4680, hsa-mir-4681, hsa-mir-4684, hsa-mir-4685, hsa-mir-4687,
hsa-mir-4688, hsa-mir-4690, hsa-mir-4691, hsa-mir-4695, hsa-mir-4698, hsa-mir-4700, hsa-mir-4701, hsa-mir-4706, hsa-mir-4707, hsa-mir-4709, hsa-mir-4714, hsa-mir-4720, hsa-mir-4721, hsa-mir-4722, hsa-mir-4723, hsa-mir-4724, hsa-mir-4725, hsa-mir-4727, hsa-mir-4728, hsa-mir-4729, hsa-mir-4730, hsa-mir-4733, hsa-mir-4738, hsa-mir-4741, hsa-mir-4742,
hsa-mir-4743, hsa-mir-4744, hsa-mir-4745, hsa-mir-4747, hsa-mir-4748, hsa-mir-4749, hsa-mir-4750, hsa-mir-4751, hsa-mir-4753, hsa-mir-4755, hsa-mir-4758, hsa-mir-4761, hsa-mir-4762, hsa-mir-4763, hsa-mir-4764, hsa-mir-4765, hsa-mir-4766, hsa-mir-4768, hsa-mir-4769, hsa-mir-4771-2, hsa-mir-4774, hsa-mir-4775, hsa-mir-4777, hsa-mir-4779, hsa-mir-4781,
hsa-mir-4782, hsa-mir-4784, hsa-mir-4785, hsa-mir-4786, hsa-mir-4793, hsa-mir-4795, hsa-mir-4797, hsa-mir-4799, hsa-mir-4800, hsa-mir-4802, hsa-mir-4803, hsa-mir-4804, hsa-mir-483, hsa-mir-484, hsa-mir-485, hsa-mir-487a, hsa-mir-487b, hsa-mir-491, hsa-mir-493, hsa-mir-494, hsa-mir-495, hsa-mir-496, hsa-mir-4999, hsa-mir-499a, hsa-mir-5000,
hsa-mir-5001, hsa-mir-5003, hsa-mir-5006, hsa-mir-5008, hsa-mir-5009, hsa-mir-500a, hsa-mir-500b, hsa-mir-501, hsa-mir-5010, hsa-mir-502, hsa-mir-503, hsa-mir-5047, hsa-mir-505, hsa-mir-5088, hsa-mir-5089, hsa-mir-5090, hsa-mir-5091, hsa-mir-5092, hsa-mir-5094, hsa-mir-5095, hsa-mir-5096, hsa-mir-5187, hsa-mir-5189, hsa-mir-5192, hsa-mir-5194,
hsa-mir-532, hsa-mir-539, hsa-mir-541, hsa-mir-542, hsa-mir-543, hsa-mir-544a, hsa-mir-544b, hsa-mir-545, hsa-mir-548a-3, hsa-mir-548aa-2, hsa-mir-548ac, hsa-mir-548al, hsa-mir-548am, hsa-mir-548aq, hsa-mir-548ar, hsa-mir-548at, hsa-mir-548au, hsa-mir-548aw, hsa-mir-548b, hsa-mir-548bb, hsa-mir-548c, hsa-mir-548d-1, hsa-mir-548e, hsa-mir-548h-3, hsa-mir-548j,
hsa-mir-548k, hsa-mir-548l, hsa-mir-548n, hsa-mir-548o-2, hsa-mir-548s, hsa-mir-548t, hsa-mir-548u, hsa-mir-550a-1, hsa-mir-550a-2, hsa-mir-550a-3, hsa-mir-551a, hsa-mir-553, hsa-mir-554, hsa-mir-555, hsa-mir-556, hsa-mir-5572, hsa-mir-558, hsa-mir-5581, hsa-mir-5582, hsa-mir-5583-2, hsa-mir-5585, hsa-mir-5586, hsa-mir-5587, hsa-mir-5588, hsa-mir-559,
hsa-mir-561, hsa-mir-562, hsa-mir-564, hsa-mir-566, hsa-mir-567, hsa-mir-5687, hsa-mir-569, hsa-mir-5690, hsa-mir-5695, hsa-mir-5697, hsa-mir-5699, hsa-mir-5706, hsa-mir-574, hsa-mir-575, hsa-mir-576, hsa-mir-577, hsa-mir-578, hsa-mir-5787, hsa-mir-579, hsa-mir-580, hsa-mir-581, hsa-mir-582, hsa-mir-583, hsa-mir-584, hsa-mir-586,
hsa-mir-588, hsa-mir-589, hsa-mir-590, hsa-mir-591, hsa-mir-593, hsa-mir-597, hsa-mir-600, hsa-mir-601, hsa-mir-603, hsa-mir-607, hsa-mir-6070, hsa-mir-6075, hsa-mir-6079, hsa-mir-6081, hsa-mir-6084, hsa-mir-609, hsa-mir-611, hsa-mir-612, hsa-mir-6124, hsa-mir-6125, hsa-mir-613, hsa-mir-6132, hsa-mir-6133, hsa-mir-614, hsa-mir-615,
hsa-mir-616, hsa-mir-6165, hsa-mir-619, hsa-mir-620, hsa-mir-621, hsa-mir-623, hsa-mir-624, hsa-mir-625, hsa-mir-626, hsa-mir-627, hsa-mir-628, hsa-mir-629, hsa-mir-630, hsa-mir-632, hsa-mir-634, hsa-mir-635, hsa-mir-636, hsa-mir-637, hsa-mir-638, hsa-mir-640, hsa-mir-641, hsa-mir-642a, hsa-mir-643, hsa-mir-644a, hsa-mir-647,
hsa-mir-648, hsa-mir-6501, hsa-mir-6502, hsa-mir-6504, hsa-mir-6505, hsa-mir-6506, hsa-mir-6508, hsa-mir-6509, hsa-mir-6511a-1, hsa-mir-6511b-1, hsa-mir-6511b-2, hsa-mir-6512, hsa-mir-6513, hsa-mir-6514, hsa-mir-6515, hsa-mir-6516, hsa-mir-652, hsa-mir-654, hsa-mir-655, hsa-mir-656, hsa-mir-658, hsa-mir-659, hsa-mir-660, hsa-mir-661, hsa-mir-664a,
hsa-mir-664b, hsa-mir-665, hsa-mir-668, hsa-mir-671, hsa-mir-6716, hsa-mir-6717, hsa-mir-6721, hsa-mir-6726, hsa-mir-6727, hsa-mir-6728, hsa-mir-6729, hsa-mir-6732, hsa-mir-6733, hsa-mir-6734, hsa-mir-6735, hsa-mir-6736, hsa-mir-6737, hsa-mir-6738, hsa-mir-6739, hsa-mir-6740, hsa-mir-6741, hsa-mir-6742, hsa-mir-6743, hsa-mir-6745, hsa-mir-6746,
hsa-mir-6747, hsa-mir-6748, hsa-mir-6749, hsa-mir-6750, hsa-mir-6751, hsa-mir-6752, hsa-mir-6753, hsa-mir-6754, hsa-mir-6755, hsa-mir-6756, hsa-mir-6758, hsa-mir-6759, hsa-mir-676, hsa-mir-6761, hsa-mir-6762, hsa-mir-6763, hsa-mir-6764, hsa-mir-6766, hsa-mir-6767, hsa-mir-6768, hsa-mir-6769a, hsa-mir-6769b, hsa-mir-6770-1, hsa-mir-6770-3, hsa-mir-6771,
hsa-mir-6772, hsa-mir-6773, hsa-mir-6774, hsa-mir-6775, hsa-mir-6776, hsa-mir-6777, hsa-mir-6778, hsa-mir-6779, hsa-mir-6780a, hsa-mir-6780b, hsa-mir-6781, hsa-mir-6783, hsa-mir-6784, hsa-mir-6785, hsa-mir-6786, hsa-mir-6787, hsa-mir-6789, hsa-mir-6790, hsa-mir-6791, hsa-mir-6792, hsa-mir-6793, hsa-mir-6795, hsa-mir-6796, hsa-mir-6797, hsa-mir-6798,
hsa-mir-6799, hsa-mir-6800, hsa-mir-6801, hsa-mir-6802, hsa-mir-6803, hsa-mir-6804, hsa-mir-6805, hsa-mir-6806, hsa-mir-6807, hsa-mir-6808, hsa-mir-6810, hsa-mir-6811, hsa-mir-6812, hsa-mir-6813, hsa-mir-6814, hsa-mir-6816, hsa-mir-6817, hsa-mir-6818, hsa-mir-6819, hsa-mir-6820, hsa-mir-6821, hsa-mir-6822, hsa-mir-6823, hsa-mir-6824, hsa-mir-6825,
hsa-mir-6826, hsa-mir-6827, hsa-mir-6829, hsa-mir-6830, hsa-mir-6831, hsa-mir-6832, hsa-mir-6833, hsa-mir-6834, hsa-mir-6835, hsa-mir-6836, hsa-mir-6837, hsa-mir-6838, hsa-mir-6839, hsa-mir-6840, hsa-mir-6841, hsa-mir-6842, hsa-mir-6843, hsa-mir-6844, hsa-mir-6845, hsa-mir-6846, hsa-mir-6847, hsa-mir-6848, hsa-mir-6849, hsa-mir-6850, hsa-mir-6851,
hsa-mir-6852, hsa-mir-6853, hsa-mir-6854, hsa-mir-6855, hsa-mir-6856, hsa-mir-6857, hsa-mir-6858, hsa-mir-6859-1, hsa-mir-6859-3, hsa-mir-6860, hsa-mir-6861, hsa-mir-6862-1, hsa-mir-6862-2, hsa-mir-6864, hsa-mir-6865, hsa-mir-6866, hsa-mir-6867, hsa-mir-6868, hsa-mir-6869, hsa-mir-6870, hsa-mir-6871, hsa-mir-6873, hsa-mir-6874, hsa-mir-6875, hsa-mir-6876,
hsa-mir-6877, hsa-mir-6878, hsa-mir-6879, hsa-mir-6881, hsa-mir-6882, hsa-mir-6884, hsa-mir-6885, hsa-mir-6886, hsa-mir-6887, hsa-mir-6888, hsa-mir-6889, hsa-mir-6890, hsa-mir-6891, hsa-mir-6892, hsa-mir-6893, hsa-mir-6894, hsa-mir-6895, hsa-mir-7-1, hsa-mir-7106, hsa-mir-7107, hsa-mir-7108, hsa-mir-7109, hsa-mir-7110, hsa-mir-7111, hsa-mir-7113,
hsa-mir-7114, hsa-mir-7150, hsa-mir-7161, hsa-mir-744, hsa-mir-758, hsa-mir-760, hsa-mir-761, hsa-mir-762, hsa-mir-7641-2, hsa-mir-765, hsa-mir-766, hsa-mir-769, hsa-mir-770, hsa-mir-7703, hsa-mir-7704, hsa-mir-7705, hsa-mir-7706, hsa-mir-7843, hsa-mir-7844, hsa-mir-7851, hsa-mir-7854, hsa-mir-7855, hsa-mir-7856, hsa-mir-7974, hsa-mir-7976,
hsa-mir-8055, hsa-mir-8058, hsa-mir-8063, hsa-mir-8064, hsa-mir-8066, hsa-mir-8072, hsa-mir-8073, hsa-mir-8075, hsa-mir-8077, hsa-mir-8082, hsa-mir-8085, hsa-mir-8086, hsa-mir-877, hsa-mir-887, hsa-mir-889, hsa-mir-921, hsa-mir-922, hsa-mir-924, hsa-mir-92a-1, hsa-mir-92b, hsa-mir-93, hsa-mir-933, hsa-mir-937, hsa-mir-939, hsa-mir-940,
hsa-mir-941-1, hsa-mir-941-2, hsa-mir-941-3, hsa-mir-941-4, hsa-mir-941-5, hsa-mir-942, hsa-mir-943, hsa-mir-95, hsa-mir-96, hsa-mir-98

Transcription factor: NELFCD (negative elongation factor complex member C/D)
